Developmental Delay with or without Dysmorphic Facies and Autism
Rattus norvegicus, Rat Genome Database disease ontology annotations

A complex neurodevelopmental disorder apparent from infancy or early childhood and associated with variably impaired intellectual development. Genetic analysis has suggested that the phenotype can be broadly categorized into 2 main groups, with severity being the main difference.

Identifier: DOID:9009182
Synonyms: DEDDFA; TRRAP-RELATED NEURODEVELOPMENTAL DISORDER
Parent terms: is a Developmental Disabilities
Evidence codes: ISO sequence orthology

Genes annotated directly (1):
- Trrap (transformation/transcription domain-associated protein): ISO from OMIM; ISO from ClinVar PMID:17576681
